Organism: Homo sapiens
Source: Harmonizome dataset DGIdb Drug Targets 2026
Set type: drug
Association: protein-drug associations by data aggregation and curation
Measurement: association by data aggregation

Genes (11):
FKBP5, SLC6A4, SLC6A2, ADRA1B, HTR1B, ADRA1A, HTR2A, ABCB1, HTR2C, CYP2D6, CYP3A4

Set: NEFAZODONE
A triazole that has formula C25H32ClN5O2. (Chemical Entities of Biological Interest Ontology, CHEBI_7494)
Link: https://dgidb.org/results?searchType=drug&searchTerms=NEFAZODONE
